Organism: Rattus norvegicus
Source: Gene Ontology annotations
Aspect: biological process
Evidence codes: IBA biological aspect of ancestor; IEA electronic annotation; ISO sequence orthology; ISS sequence or structural similarity

Genes annotated directly (2):
- Mrs2 (magnesium transporter MRS2): involved in, ISS; IBA; IEA; ISO
- Slc41a3 (solute carrier family 41, member 3): involved in, ISS; ISO

GO term: mitochondrial magnesium ion transmembrane transport
The process in which a magnesium ion (Mg2+) is transported across a mitochondrial membrane, into or out of the mitochondrion.
Identifier: GO:0045016
Parent terms: is a magnesium ion transmembrane transport
